# Epithelial-myoepithelial carcinoma

Organism: Homo sapiens
Source: Enrichr library Rare Diseases AutoRIF ARCHS4 Predictions
Set type: genes associated with a disease
Resource: https://amp.pharm.mssm.edu/geneshot/

Genes (200):
ABCC1, ABL1, ACIN1, ACTN4, AFF4, AMOTL1, ANKRD52, APP, ARCN1, ARHGAP35, ATN1, ATXN2L, BAG6, BCL9L, BLTP2, CAD, CALR, CANX, CAPRIN1, CARM1, CCAR2, CDC42BPB, CHD3, CHD4, CIC,
CKAP5, CLIC4, CLTC, CNOT1, CNOT12, CPSF7, CTNNA1, CTNND1, DAG1, DDB1, DDX17, DDX42, DHX38, DHX9, DIDO1, DVL3, DYNC1H1, EEF2, EIF3A, EIF3B, EIF4B, EIF4G1, EP400, EPHB4, ERF,
ESYT2, ETF1, FAM168B, FBXL19, FKBP10, FLNA, FSCN1, FUBP3, GALNT2, GANAB, GATAD2A, GCN1, GPR107, GTF2I, GTF3C1, HCFC1, HDGF, HDLBP, HIRA, HNRNPA3, HNRNPL, HNRNPU, HNRNPUL1, HUWE1, HYOU1,
IGSF3, ILF3, INCENP, INPPL1, INTS1, IPO7, KDM3B, KDM5C, KHSRP, KIF13A, KIFC1, KIRREL1, KPNB1, LAMB2, LAMC1, LARP1, LDB1, LMNB1, LMNB2, LRRC59, MACF1, MCM3AP, MED13L, MLEC, MPRIP,
MTOR, MYH9, NACC1, NCAPD2, NCOR2, NDST1, NFE2L1, NONO, NOP9, NOTCH2, NPLOC4, NSD1, NSD2, NUFIP2, NUMA1, NUP153, NUP205, PANK3, PBX2, PHRF1, PIEZO1, PIP5K1A, PLCG1, POLR2A, POM121,
PRKCSH, PRKDC, PRPF19, PRPF8, PRRC2A, PRRC2B, PSMD3, PTBP1, PTK7, PTPN11, PTPRS, PURB, RAD23B, RALGAPB, RCC2, RNF169, SEC16A, SEC61A1, SELENON, SENP3, SEPTIN9, SERPINH1, SFPQ, SH3PXD2B, SHC1,
SKI, SLC12A4, SLC38A2, SLC39A7, SLC4A2, SLC7A1, SMARCD1, SMG5, SND1, SNRNP200, SNX33, SP1, SPTBN1, SRCAP, SREBF2, SRRM2, STRN, STRN4, SUPT6H, TAF15, TAOK2, TASOR2, TCF20, TEAD1, TM9SF3,
TNPO2, TPM4, TRIM28, TRIO, TRIP12, TRRAP, U2AF2, UBAP2L, UBE3C, UBP1, UBQLN1, UBR4, UBTF, UGGT1, UPF1, VARS1, WNK1, XPO1, XPOT, YAP1, YES1, ZBTB12, ZC3H7B, ZDHHC5, ZFP91
